Gene list: positive regulation of cell growth (GO:0030307)
Species: Danio rerio
Database: FishEnrichr library GO Biological Process 2018
Set type: genes annotated to a Gene Ontology biological process

Genes (13):
- spast (spastin)
- shtn1 (shootin 1)
- slit1a (slit homolog 1a (Drosophila))
- nsmfb (NMDA receptor synaptonuclear signaling and neuronal migration factor b)
- cdkl5 (cyclin dependent kinase like 5)
- supv3l1 (SUV3-like helicase)
- rptor (regulatory associated protein of MTOR, complex 1)
- slc44a4 (solute carrier family 44 member 4)
- cntn2 (contactin 2)
- ngfb (nerve growth factor b (beta polypeptide))
- dnph1 (2'-deoxynucleoside 5'-phosphate N-hydrolase 1)
- l1camb (L1 cell adhesion molecule, paralog b)
- ngfa (nerve growth factor a (beta polypeptide))
